Organism: Homo sapiens
Source: Enrichr library COVID-19 Related Gene Sets 2021
Set type: gene sets from coronavirus studies: infection signatures, host interactors and screen hits
Resource: https://maayanlab.cloud/covid19/

Genes (77):
ACBD5, ADAMTS5, BPIFB4, C1QL2, C3AR1, CACNA1E, CADPS, CCDC34, CD5, CHRM5, CNIH3, COL3A1, CRHR2, CRYGD, CSNK1A1L, DMRT1, ELFN1, ELSPBP1, EVI2A, EVX1, F10, FBXO40, FCAR, FFAR4, FMO3,
FOXB1, FPR2, FRMD1, FTCDNL1, FTHL17, GH2, GJD3, GOLGA6C, GPR52, HOXB13, HTR3C, IFNA10, IL31RA, IRF4, KCNA10, KCNH2, KIR3DL3, LCT, LMOD1, LPO, LRRC63, LST1, MAB21L2, MYO3A, NEUROG1,
NPPB, NTRK1, NUDT12, OTOP3, OTP, P2RY8, PABPC3, PAX6, PDLIM3, PLSCR2, PMCH, PRKACG, PRUNE2, PSG7, RNF113B, RTP5, SDR9C7, SLC39A5, SLURP1, SOST, SPDYE1, TAS2R50, TNP2, TPO, VIT,
WDR17, ZNF479

Set: SARS perturbation; 114 Down Genes from GEN3VA; Human airway epithelium (HAE) cells; Accession: GSE47961 Platform: GPL6480; Entry 6
Study: GSE47961
